Disease: autosomal dominant intellectual developmental disorder 33
Species: Caenorhabditis elegans
Database: Alliance of Genome Resources disease annotations
Description: An autosomal dominant intellectual developmental disorder that has material basis in an autosomal dominant mutation of the DPP6 gene on chromosome 7q36.2.
Identifier: DOID:0070063
Synonyms: autosomal dominant intellectual disability 33; autosomal dominant mental retardation 33; autosomal dominant non-syndromic intellectual disability 33; MRD33
Parent terms: is a autosomal dominant intellectual developmental disorder
Evidence codes: IEA electronic annotation

Associated genes (1):
- dpf-1 (Dipeptidyl peptidase family member 1): implicated via orthology, IEA based on DPP6 (Hsa)
